Rhombic lip cell, Cerebellum
Mus musculus, CellMarker 2.0

Papers: Wls provides a new compartmental view of the rhombic lip in mouse cerebellar development. The Journal of neuroscience : the official journal of the Society for 2014 (PMID 25209290)
Tissue: Cerebellum
Condition: normal

Marker genes (5):
- Lmx1a (LIM homeobox transcription factor 1 alpha): experiment (PMID 25209290)
- Wls (wntless WNT ligand secretion mediator): experiment (PMID 25209290)
- Atoh1 (atonal bHLH transcription factor 1): reported as Math1; experiment (PMID 25209290)
- Eomes (eomesodermin): reported as Tbr2; experiment (PMID 25209290)
- Pax6 (paired box 6): experiment (PMID 25209290)
